Organism: Escherichia coli K-12
Source: Gene Ontology annotations
Aspect: molecular function
Evidence codes: IDA direct assay

Genes annotated directly (1):
- suhB (Nus factor SuhB): enables, IDA PMID:8002619

GO term: glycerol-2-phosphatase activity
Catalysis of the reaction: glycerol 2-phosphate + H2O = glycerol + phosphate.
Identifier: GO:0047954
Parent terms: is a phosphatase activity
